Organism: Macaca fascicularis
Source: singleCellBase
Tissue: Testicle

Markers, PMID 32795394 (3):
- UTF1 (undifferentiated embryonic cell transcription factor 1)
- ID4 (inhibitor of DNA binding 4)
- SOHLH1 (spermatogenesis and oogenesis specific basic helix-loop-helix 1)

Cell type: Spermatogonia, Testicle
Papers: Single-Cell RNA Sequencing of the Cynomolgus Macaque Testis Reveals Conserved Transcriptional Profiles during Mammalian Spermatogenesis
